Organism: Homo sapiens
Source: Enrichr library BioPlex 2017
Set type: proteins that physically interact with the named protein or belong to its complex
Resource: http://bioplex.hms.harvard.edu/

Genes (24):
TEX2, PTRH2, AGPAT3, VAPB, ARL6IP5, GPHRA, ATP8B2, PXMP2, CAV1, HACD2, PIGU, ALG8, TEX29, SPPL3, ACSL4, TMTC4, AGPAT2, TMPPE, GPAT3, KLHL36, TLCD1, GOLGA5, EBP, SFXN5

Gene set: SLC6A15
